Organism: Homo sapiens
Source: Harmonizome dataset GO Biological Process Annotations 2023
Set type: biological process
Association: gene-biological process associations from curated gene annotations
Measurement: association by literature curation

Genes (10):
PHB2, CD55, CFH, SUSD4, PHB1, C1QBP, CD59, CR1L, IL1B, CR1

Gene set: regulation of complement activation
Any process that modulates the frequency, rate or extent of complement activation. (Gene Ontology, GO_0030449)
Link: http://amigo.geneontology.org/amigo/term/GO_0030449
